Transcription factor: ZNF630 (zinc finger protein 630)
Species: Homo sapiens
Database: ChEA3 tissue library, prostate
Content: genes co-expressed with the factor in samples of this tissue

Co-expressed genes (300):
CTD-2349B8.1 HAVCR1 RP4-592A1.4 SLC35G5 RP4-682C21.2 C1orf94 AC004019.10 TMIGD2 RP11-526D8.7 RP11-96L14.8 ACTN4P2 RPSAP65 RPS4XP4 CYP4Z2P DMRTA2 FGF9 ADAM3A NBPF13P AKR1D1 FAM151B MTCO1P12 ACTG1P4 TBR1 MST1L ANKUB1
GBP7 RP4-706A16.3 CLCNKB NPC1L1 C1QB CH17-60O17.11 IGHVII-44-2D SLC19A4P HFM1 CTD-2206N4.4 PLA2G2F RP1-27O5.3 PHB1P12 PPIAL4A FAM169BP CHCHD2P6 LDLRAD1 COLEC11 ASIC4 HSPE1P8 HAO2 RP11-329A14.2 RAD9B AK4P1 C1QA
GP6 SULT1E1 LRRIQ3 AC090154.1 CCT8P1 MST1P2 PNLIPRP1 CFL1P6 GOLGA2P11 INSL5 AC008759.1 TEX46 CH17-472G23.2 LDLRAD2 BHMT2 PCDHA9 RP11-515E23.1 CCL16 C1QC MICOS10 EPHA8 CATSPERB IFI6 AK5 CYTH4
MOGAT3 HAMP CYP4Z1 DMC1 CASS4 DNAJB13 GBP1 RP3-449O17.1 MPIG6B CCDC170 LILRB5 RP11-231P20.2 KIF21B PLA2G2D ANGPTL3 KLHDC7A SPOCD1 CEP126 AGBL1 PLA2G2C PODNL1 RP11-169L17.3 PDZK1 PLAC8 CFAP299
RPL11 KB-1980E6.2 FMO5 NUDT17 TRABD2B ST8SIA5 IL23R PFN1P4 GPX7 SERTAD4BP IAPP ST6GALNAC5 SLC24A2 RP11-241F15.10 TMEM229B XKR5 LPO NKAIN1 ANKRD35 UBXN10 ANKRD18A ERICH3 OPRD1 RHOH SNX18P3
DNALI1 F2RL3 HDIP1 UGT1A1 MACROD2 VTCN1 CFAP107 ZNF234 ACP6 HCRTR1 SYDE2 CFAP144 GRIK3 C2orf92 FAM86B3P FOXD2 CLCNKA NBPF25P TMEM200B ZNF385D NECAP2 DIO1 AS3MT PRORSD1P TMEM236
LEPROT RP11-570L14.1 SLC16A4 P4HA3 BTBD8 DNAI4 RNF115 MYCBPAP SRSF10 ANKRD18B MCM9 IL22RA1 ZNF527 DNAJC16 FAM131C GFAP IFI44 BCL2L15 RP11-504P24.3 NCMAP MITD1 HTR1D CFAP276 TNFRSF18 ANKRD34A
ZYG11A GBP6 FHAD1 AC024560.3 CFAP74 FAM43B CENPS-CORT SPATA21 MACO1 AP003068.18 EMBP1 TEKT2 GPR61 MTND1P23 MATN1 SERPINA10 MAS1 RAB42 ART3 GPHRB VCAM1 UBOX5 GJA5 RNF223 SPATA6
TRAPPC3L NPHP3 AKR7L DHDDS C16orf95 SRARP SLC1A7 ZNF684 ZNF774 RP11-486B10.4 AMY2B TNNI3K AK9 TNFRSF4 RHBDL2 FCN3 UBL4B PTP4A2 TTC22 CH17-472G23.4 GJA9 DIRAS3 TRAPPC2 CSMD2 GBP4
STPG1 SLC44A3 RSPH3 PGBD5 PTGES3P1 S100PBP CZIB BEST4 BIN2 CTRC MCOLN3 ANO7L1 LEPR DENND2D DRAXIN RCSD1 CD164L2 GALR1 GPHRA CFAP57 FYB2 RSRP1 HOPX FAM47E FGGY
DDX11L9 TTC39A RHEX SLC6A17 KIF17 SLC44A5 SPAG17 ALG14 RP5-1052I5.2 UBE2FP3 ZNF283 FAAHP1 KANK4 ABCA13 MOV10 YIPF1 TSLIG1 HP1BP3 TTLL10 HMGCL FTH1P1 PITHD1 CROCCP3 PALMD CIMAP3
ZNF326 SGIP1 ZBTB40 SYT5 FAM167B MTMR9LP RYR3 FAM110D AZIN2 RP4-635E18.9 PPM1J HPCA DISP3 RP5-1056L3.3 HES5 ZKSCAN3 TBX15 OR7A5 NPFFR1 MMP23B IL12RB2 PDPN GLIS1 TCEA3 PLPPR4
